Organism: Homo sapiens
Source: Harmonizome dataset GO Cellular Component Annotations 2015
Set type: cellular component

Genes (10):
CCNC, CCNQ, ERCC5, MYO6, POLR2M, RECQL5, RPAP2, RPRD1A, RPRD1B, RPRD2

Set: dna-directed rna polymerase ii, holoenzyme
Large protein complex composed of the RNA polymerase core complex and a variety of other proteins including transcription factor complexes TFIIA, D, E, F, and H which are required for promoter recognition, and the Mediator subcomplex. Catalyzes the synthesis of eukaryotic pre-mRNA. (Gene Ontology, GO_0016591)
Link: http://amigo.geneontology.org/amigo/term/GO:0016591
